PD135209
Homo sapiens, Probes & Drugs

Targets (4):
- JAK1 (Janus kinase 1): covalent; biochemical pActivity 5.76
- JAK2 (Janus kinase 2): covalent; biochemical pActivity 5.59
- JAK3 (Janus kinase 3): covalent; biochemical pActivity 6.91; cellular pActivity 6.02
- TYK2 (tyrosine kinase 2): covalent
